Organism: Mus musculus
Source: Gene Ontology annotations
Aspect: biological process
Evidence codes: IDA direct assay; IEA electronic annotation; IGI genetic interaction; IMP mutant phenotype

Genes annotated directly (22):
- Cdk5 (cyclin dependent kinase 5): acts upstream of or within, IMP (occurs in diaphragm; results in development of myelinating Schwann cell) PMID:16203963
- Dag1 (dystroglycan 1): involved in, IMP PMID:12797959
- Erbb2 (erb-b2 receptor tyrosine kinase 2): involved in, IMP (part of myelination) PMID:10704452
- Erbb3 (erb-b2 receptor tyrosine kinase 3): involved in, IMP (part of myelination) PMID:10704452
- Grb2 (growth factor receptor bound protein 2): involved in, IMP (part of myelination) PMID:10704452
- Hras (Hras proto-oncogene, GTPase): involved in, IMP (part of myelination) PMID:10704452
- Ilk (integrin linked kinase): acts upstream of or within, IMP (occurs in sciatic nerve; results in development of myelinating Schwann cell) PMID:19349584
- Lamb2 (laminin, beta 2): acts upstream of or within, IDA (results in development of terminal Schwann cell) PMID:9641682
- Lgi4 (leucine-rich repeat LGI family, member 4): acts upstream of or within, IMP PMID:21068328
- Map2k1 (mitogen-activated protein kinase kinase 1): involved in, IMP (part of myelination) PMID:10704452; IEA
- Map2k2 (mitogen-activated protein kinase kinase 2): involved in, IMP (part of myelination) PMID:10704452; IEA
- Mapk1 (mitogen-activated protein kinase 1): involved in, IMP (part of myelination) PMID:10704452
- Mapk3 (mitogen-activated protein kinase 3): involved in, IMP (part of myelination) PMID:10704452
- Med12 (mediator complex subunit 12): acts upstream of or within, IMP PMID:23575864
- Nf1 (neurofibromin 1): acts upstream of or within, IMP (occurs in dorsal root ganglion; results in development of myelinating Schwann cell) PMID:9001241
- Nrg1 (neuregulin 1): involved in, IMP (part of myelination) PMID:10704452
- Pmp22 (peripheral myelin protein 22): acts upstream of or within, IMP PMID:25429154
- Pou3f1 (POU domain, class 3, transcription factor 1): acts upstream of or within, IMP (occurs in sciatic nerve; results in development of myelinating Schwann cell) PMID:12782656
- Pou3f2 (POU domain, class 3, transcription factor 2): acts upstream of or within, IGI with Pou3f1 (occurs in sciatic nerve; results in development of myelinating Schwann cell) PMID:12782656
- Ppp3r1 (protein phosphatase 3, regulatory subunit B, alpha isoform (calcineurin B, type I)): acts upstream of or within, IMP (occurs in dorsal root ganglion) PMID:19179536
- Raf1 (Raf1 proto-oncogene, serine/threonine kinase): involved in, IMP (part of myelination) PMID:10704452
- Sos1 (SOS Ras/Rac guanine nucleotide exchange factor 1): involved in, IMP (part of myelination) PMID:10704452

Further genes annotated to more specific terms (25):
Adgrg6, Sod1, Dicer1, Ntrk3, Slc25a46, Sh3tc2, Akt2, Ntrk2, Pi4ka, Ncmap, Cntnap1, Arhgef10, Adam22, Sirt2, Pard3, Fa2h, Plec, Pals1, Ndrg1, Ski, Itgb4, Col6a1, Myoc, Prx, Akt1

GO term: Schwann cell development
The process aimed at the progression of a Schwann cell over time, from initial commitment of the cell to a specific fate, to the fully functional differentiated cell. Schwann cells are found in the peripheral nervous system, where they insulate neurons and axons, and regulate the environment in which neurons function.
Identifier: GO:0014044
Parent terms: is a glial cell development; part of Schwann cell differentiation
Child terms with annotated genes: myelination in peripheral nervous system (34)
